# regulation of satellite cell activation involved in skeletal muscle regeneration

Organism: Mus musculus
Source: Gene Ontology annotations
Aspect: biological process
Evidence codes: IMP mutant phenotype

Any process that modulates the frequency, rate or extent of satellite cell activation. The satellite cell activation is the process that initiates satellite cell division by causing it to move from quiescence to the G1 stage of the cell cycle. The cell swells and there are a number of other small changes. The cells then start to divide. Following cell division the cells will differentiate.

Genes annotated directly (1):
- Gjd4 (gap junction protein, delta 4): acts upstream of or within, IMP (regulates satellite cell activation involved in skeletal muscle regeneration) PMID:21272575

Further genes annotated to more specific terms (2):
- Sox15 (SRY (sex determining region Y)-box 15)
- Capn3 (calpain 3)

Identifier: GO:0014717
Parent terms: is a regulation of skeletal muscle tissue regeneration; is a regulation of cell activation
Regulates: regulates satellite cell activation involved in skeletal muscle regeneration
Child terms with annotated genes: positive regulation of satellite cell activation involved in skeletal muscle regeneration (2)
